cyclooxygenase pathway
Canis lupus familiaris, Gene Ontology annotations

The chemical reactions and pathways by which prostaglandins are formed from arachidonic acid, and in which prostaglandin-endoperoxide synthase (cyclooxygenase) catalyzes the committed step in the conversion of arachidonic acid to the prostaglandin-endoperoxides PGG2 and PGH2.

Identifier: GO:0019371
Parent terms: is a arachidonate metabolic process; part of prostaglandin biosynthetic process
Aspect: biological process
Evidence codes: IBA biological aspect of ancestor; IEA electronic annotation

Genes annotated directly (1):
- PTGS1 (prostaglandin-endoperoxide synthase 1): involved in, IBA; IEA

Genes annotated directly: involved in, IEA (4):
- PTGDS (prostaglandin D2 synthase)
- PTGES (prostaglandin E synthase)
- PTGES2 (prostaglandin E synthase 2)
- PTGS2 (prostaglandin-endoperoxide synthase 2)
